Gene set: Condensed nuclear chromosome, centromeric region
Species: Homo sapiens
Database: Enrichr library Jensen COMPARTMENTS
Set type: proteins located in a subcellular compartment
Resource: http://compartments.jensenlab.org/

Genes (17):
- AURKA (aurora kinase A)
- AURKB (aurora kinase B)
- BUB1 (BUB1 mitotic checkpoint serine/threonine kinase)
- BUB1B (BUB1 mitotic checkpoint serine/threonine kinase B)
- CCNB1 (cyclin B1)
- CENPA (centromere protein A)
- CENPC (centromere protein C)
- DSN1 (DSN1 component of MIS12 kinetochore complex)
- KMT5B (lysine methyltransferase 5B)
- KMT5C (lysine methyltransferase 5C)
- MIS12 (MIS12 kinetochore complex component)
- MIS18BP1 (MIS18 binding protein 1)
- NDC80 (NDC80 kinetochore complex component)
- PLK1 (polo like kinase 1)
- REC8 (REC8 meiotic cohesin complex component)
- SGO1 (shugoshin 1)
- SS18L1 (SS18L1 subunit of BAF chromatin remodeling complex)
